Organism: Caenorhabditis elegans
Source: Alliance of Genome Resources disease annotations
Evidence codes: IEA electronic annotation

Associated genes (2):
- C42C1.19 (MFS domain-containing protein;Major facilitator superfamily (MFS) profile domain-containing protein): implicated via orthology, IEA based on SLC37A4 (Hsa)
- F47B8.10 (Major facilitator superfamily (MFS) profile domain-containing protein): implicated via orthology, IEA based on SLC37A4 (Hsa)

Disease: glycogen storage disease Ic
A glycogen storage disease I that has material basis in homozygous or compound heterozygous mutation in the G6PT1 gene (SLC37A4), which encodes glucose-6-phosphate translocase, on chromosome 11q23. G6PT1 is also the site of the defect in glycogen storage disease Ib.
Identifier: DOID:0081331
Synonyms: GSD1C; GSD IC
Parent terms: is a autosomal recessive disease; is a glycogen storage disease I
